Gene list: posteromedial visual area, layer 6a
Species: Mus musculus
Database: Enrichr library Allen Brain Atlas
Set type: genes expressed above or below the brain average in a brain structure
Resource: http://www.brain-map.org/

Up-regulated or higher (301):
6430548M08Rik, Abraxas1, Acsf3, Acta2, Actg2, Adamts4, Adamts9, Adnp, Ak2, Apba2, Apbb1ip, Arfgef1, Arfip2, Arhgap17, Arhgap32, Arhgef3, Atp12a, Atp1a1, Atp8b2, Bax, Bhlhe40, Bmal1, C10ORF107, C14ORF93, C17ORF53,
C3ar1, Ccl24, Ccn1, Cd34, Cdc42ep3, Cdh12, Cdipt, Cdkl5, Cdkn1a, Cds1, Cenpb, Cercam, Chmp4c, Chn1, Chrm4, Clstn2, Cnbp, Cntn3, Col5a1, Cux2, Cxadr, Cyb5rl, Cyfip2, Ddx42, Ddx50,
Dennd5b, Dhh, Hrh2, Dio2, Dkk3, Dll4, Dmrt2, Doc2a, Dolpp1, Dusp3, Dusp6, E2f1, Efna5, Egr2, Eid1, Eif2ak4, Eif3c, Enam, Ephb6, Erg, Erf, Exd2, Fam180a, Fbln2, Fgf1,
Fgf5, Fos, Foxo3, Frmd6, Gadd45a, Gadd45b, Gadd45g, Gale, Galnt7, Gata2, Gdf7, Gga2, Gjd3, Glp2r, Gng12, Gnl1, Gpank1, Gpi1, Grk3, Grm3, Gsc2, H2ac4, Hdhd5, Hdlbp, Hes5,
Hhipl1, HIST2H2BF, Hmgcr, Hoxa5, Hoxc10, Hoxc12, Hp1bp3, Hrh1, Hsd17b6, Hsf1, Ier5, Igsf9b, Il18r1, Il1f10, Il4ra, Impdh1, Irak1bp1, Itgav, Kcnh5, Kcnmb3, Khdrbs2, Khdrbs3, KIAA1107, KIAA1462, Klc3,
Klf4, Klf9, Krt6b, Lamc2, Lilra5, LOC102723903, Lpar5, Lratd2, Lrrc19, Madd, Mall, Mapk10, Mapt, Lpcat4, Mef2d, Meis3, Mgrn1, Mical2, Mical3, Mitd1, Mnt, Mto1, Mybl1, Myl4, Nae1,
Nfix, Nherf4, Nmd3, Arc, Nop53, Npas4, Nptx2, Nr4a1, Nr4a3, Nrk, Nrxn1, Ntrk2, Nudt4, Nup160, Olfm1, Or2t1, Or6f1, Osbpl10, Pak5, Pamr1, Papola, Pcdha12, Pcdha3, Pcdha9, Pcdhga12,
Pde3b, Pdlim1, Per1, Pex11a, Pfkm, Phf21b, Pik3r1, Pim3, Pitx3, Pknox2, Polr2c, Polr3gl, Ppid, Ppm1l, Ppme1, Ppp1r12a, Pqbp1, Prr16, Psd3, Psmc3ip, Psmd4, Ptbp1, Ptn, R3hdm2, Rab11fip4,
Rab3gap2, Rab6b, Rac2, Raph1, Rbl1, Rbm18, Rdm1, Rell1, Rfx1, Rfx4, Rgs7, Rhbdl3, Rhobtb2, Rims2, Rorb, Rpgrip1, Rpp25, Rtbdn, Rxfp1, Rxrg, SAA2-SAA4, Sart1, Satb1, Satb2, Scamp5,
Schip1, Scn1b, Sdk2, Sema3e, Sfxn3, Sh3bp5l, Sirt6, Slamf6, Slc1a2, Slc35b3, Slc4a10, Slc60a1, Slfn5, Smndc1, Smpd1, Snrnp25, Snx14, Spag5, Spag9, Srp68, Stac2, Stk35, Strbp, Stx1b, Sumo2,
Sun1, Syn1, Syp, Sypl2, Tab3, Taf9, Tanc2, Tatdn2, Tbc1d22b, Tbr1, Tceal9, Tesmin, Tgfbr1, Ticam2, Timm8b, Tkfc, Tlcd3b, Tle4, Tmem217, Tmem240, Tmem44, Tmem82, Tnfrsf13c, Tnrc6b, Togaram1,
Tox, Trak2, Trib1, Trio, Tspan14, Tuba1b, Tusc1, Txlnb, Ulk3, Unc13a, Upb1, Usp2, Usp36, Usp43, Vgll4, Vps13a, Wbp2, Wdr11, Xab2, Ypel3, Zbtb45, Zfp655, Zfp74, Zmiz1, ZNF606,
Zranb3

Down-regulated or lower (300):
Dennd1b, Galnt1, Lsm10, Pdgfrl, Steap2, Hoxc13, Aif1l, Bcs1l, Pcbp3, Cxcl10, Spo11, Unc119, Capza1, Hmga1, Zmpste24, TSSK1B, Mid1, Garin5a, Radil, Cachd1, Axin1, Eddm3b, C11ORF97, Lgals8, Pax2,
Hopx, Fah, Micall2, B3gnt8, Polr3e, Ldhd, Ndufaf1, Ret, Ift52, Tmc4, Eif2b3, Sparc, Plk3, Kctd9, Shq1, Lox, Trmt11, SERPINB1, Lrrc49, Fbxl4, Apoc2, Vav1, B3galt5, Riok1, Magel2,
C22ORF23, Cp, Tas2r138, Gstm2, Gpr62, Cnot6, Slc26a5, Tyw3, Tmem63a, Elof1, Tbrg4, Fosl1, Dnajc1, Prelid3b, Rfxank, Mospd1, Upf2, Mia2, Eri1, Dtd1, Cd5l, Htr2c, C16ORF13, Gpx2, Pdk4,
Adgrg1, Ampd3, Ublcp1, Tfpi, Snapc2, Dnajb4, Cep120, Scpep1, Bbox1, Samhd1, Gkap1, Tmem79, Sema5a, Cyp2e1, Rasgrp3, Haus8, C20ORF96, Tmem186, Timcc, Rfk, Hpse2, Eml3, Grb10, Skap1, C14ORF39,
Mpnd, Npbwr1, Adi1, Mylk, Accs, Slc1a6, Nek5, Raf1, Gtf3c5, Bbs7, Tbc1d10c, Notch4, Tmprss5, Plbd1, Fhdc1, Ube2q2, Idh2, Taf7l, Bpnt2, Hck, Srbd1, Vkorc1, Septin4, Fbxl13, Lsm2,
Hcn3, Scara5, Rps13, Ppih, Lrrc27, Nmb, Ankrd55, Mrpl50, Emilin2, Rtn4ip1, Tcta, Pik3r4, C12ORF56, Dlk1, Gch1, Zbtb20, Mogat2, Ifit1, Anln, C19ORF24, NAT6, C10ORF11, Nudt1, Creb3l1, Mgarp,
Pigf, Tmem176a, Pde8a, Pigv, Panx3, Kti12, Polr2b, Kpna7, Slc16a9, Myom2, Pik3ap1, Kctd21, Ssr1, Tmem106c, Mrps23, Slc4a2, Kcng2, Nmu, Adam28, Ostc, Slc38a1, Glo1, Pecr, Insl5, Calr3,
Nipal4, Tcf15, Krtcap2, UGT1A4, Tmem171, Art4, Cib4, SERPINA3, Ghr, Mettl21a, Use1, Mvk, Mttp, Slc6a19, Amy2b, Mepce, Col11a1, Sh2d1b1, Timm23, Klhl17, Kdm5d, Wdr55, Rpp30, Crat, Rnpc3,
Rnaseh2a, C16ORF54, Bphl, Abcg2, Nit2, Srd5a3, Ebf3, SULT1C3, Ankrd2, Fastkd2, Ddx60, Top3a, Nhs, Rala, Arf6, Peg10, Get1, Eml6, Dera, Glra1, Akr1d1, Micos10, Spag6, Cd74, Lrrc43,
Usp39, Stk32a, Ubl4a, Rcbtb2, Fhad1, Mip, Lmcd1, Has1, Tnk1, Arhgap22, Akap8, Snx22, Vps11, Sned1, Gimap4, Grhl2, Pdcl3, Itpkb, Tmpo, Plg, Ankfn1, Top3b, Dck, Dnmt3b, Jkamp,
Fbxo17, Ldlr, Klhl24, Acaa2, Dbi, Glp1r, Slc5a3, Prkdc, Slc17a6, Mtrf1l, Dis3l, Emg1, Isoc1, Abhd3, Bcl2l12, Gemin5, Cdr2l, Plekhf2, Uso1, Txndc5, Sigirr, Unc5cl, Mmp9, Myo3b, Alkbh3,
Gli1, Tmem128, Ddc, B3gat3, Mrc1, Myc, Rpp21, Rimkla, Cd300lg, Itgb1bp1, Agrn, Ythdf2, Abhd4, Cmpk1, Mrps22, Letmd1, Sgpp1, Aspm, Tppp3, Zng1, Ndst4, Slc6a9, Myl9, Rhbdf2, Avpr2
